Relations of Homo sapiens RNF144B in curated interaction databases, through Pathway Commons

RNF144B interacts with ANKS1A (BioGRID) [PMID 32296183]; BAX (IntAct/BioGRID) [PMID 20300062]; CDKN1A (BioGRID/HPRD) [PMID 12853982]; CHCHD2 (BioGRID) [PMID 32296183]; CREB5 (BioGRID) [PMID 32296183]; CYCS (IntAct) [PMID 20300062]; ELAVL1 (BioGRID) [PMID 19322201]; ETV6 (BioGRID) [PMID 32296183]; FCER2 (BioGRID) [PMID 35699595]; FOXH1 (BioGRID) [PMID 32296183]; FOXP1 (BioGRID) [PMID 32296183]; IL16 (BioGRID) [PMID 32296183]; MOV10 (BioGRID) [PMID 22658674]; NXF1 (BioGRID) [PMID 22658674]; OTX1 (BioGRID) [PMID 32296183]; PAN2 (BioGRID) [PMID 23105109]; PAX5 (BioGRID) [PMID 32296183]; PRKAB2 (BioGRID) [PMID 32296183]; PROP1 (BioGRID) [PMID 32296183]; PRR35 (BioGRID) [PMID 32296183]; RIPPLY1 (BioGRID) [PMID 32296183]; SGTA (BioGRID) [PMID 32296183]; SGTB (BioGRID) [PMID 32296183]; SHMT2 (BioGRID) [PMID 22658674]; TBK1 (BioGRID) [PMID 31509299].
RNF144B interacts with TICAM1 (BioGRID) [PMID 31509299]; TOMM20 (IntAct) [PMID 20300062]; TP63 (BioGRID) [PMID 23128396]; TP73 (IntAct/DIP) [PMID 20615966]; TRAF3 (BioGRID) [PMID 31509299]; TRAF4 (BioGRID) [PMID 32296183]; UBC (BioGRID) [PMID 28943312]; UBE2I (IntAct/BioGRID) [PMID 19549727]; UBE2L3 (IntAct/BioGRID/HPRD) [PMID 16427630, 19549727]; UBE2L6 (IntAct/BioGRID/HPRD) [PMID 16427630, 19549727, 19690564]; UBE2T (IntAct/BioGRID) [PMID 19549727]; UBE2U (IntAct/BioGRID) [PMID 19549727, 19690564]; UBE2Z (IntAct/BioGRID) [PMID 19690564]; UBQLN1 (BioGRID) [PMID 32296183]; USP15 (BioGRID) [PMID 23105109]; USP2 (BioGRID) [PMID 23105109]; VENTX (BioGRID) [PMID 32296183]; ZIC1 (BioGRID) [PMID 32296183]; ZNF521 (BioGRID) [PMID 32296183].